Organism: Homo sapiens
Source: Harmonizome dataset CCLE Cell Line Gene Expression Profiles
Set type: cell line
Association: gene-cell line associations by differential expression of gene across cell lines
Measurement: gene expression by microarray

High expression (490):
SPAG11B, PMCHL2, CSN2, FNDC11, LYPD1, HEATR4, SEMA5B, LIMS1, NAP1L3, SLC30A3, XRCC1, WT1-AS, EYA4, PDIA5, UTRN, SWI5, ONECUT2, SYNE4, PTPN4, BDP1, ZNF784, ZC3H10, FOXC1, TRO, PAX8,
SLC13A2, CCN6, PTGDS, BRD8, MYL6B, BCAM, GPR83, FLT4, TMEM25, WT1, ANAPC7, TCTN2, ITGB5, VPS29, PRR32, ATP1A2, EMX2, WFDC11, PSMB1, RASGEF1B, FHIP2B, SLC7A6OS, CNKSR2, FER1L5, FIZ1,
DYDC1, MFHAS1, POLR2I, NPAS3, LOC286437, CWC15, FRRS1L, ARR3, HTN3, FGF4, ZBBX, EFHC2, TMEM221, NME5, TLE1, SAMD15, FAM120B, DPY30, LINC01555, HLA-F-AS1, ADCY5, CHST1, CRNN, KCNU1, TSR2,
NDP, IFT46, MYL6, GPR173, FLJ13224, CELA3A, ALKBH6, EFNB3, TENM1, TRBV10-2, SNRPD2, SDF2, TACR3, EMX2OS, MAGEH1, KCNIP4, STRIP1, PNMT, RBM42, LRFN1, LOC100506374, MAGED2, SPAG5, ERAL1, CDH18,
LOC100129098, PDGFRL, IQCC, SPON1, PLXNB1, LINC00174, NAB1, TCAP, PNLIPRP1, VCF2, RMST, ELMOD2, SDHAF1, NOL7, ART5, LRIG2, PRDM14, FGD5, CYP21A2, CFAP206, FIG4, HES1, NSUN4, FAM229B, HR,
MGC45800, NEK8, SLC51A, DHRS13, CCDC106, KAT6B, ECE2, MAGEE1, ARHGEF3, RND2, ZMYM3, ST6GALNAC6, EID2B, NPFFR1, FAIM2, CDC25C, GPATCH1, LEFTY2, LYG2, SF3B3, ECRG4, PSMB4, TDH, PNCK, ZNF585A,
FAM181A, PSMD4, FBXO16, EDARADD, STX1B, BTF3L4, PLEKHA5, EID2, LOC100507654, CILP2, BLTP2, GOLGA2, APOOL, TSSK3, CFAP43, FBXL20, CFAP157, LOC100129917, NPTX2, MAGEF1, ZNF189, ESYT1, GRAMD1A, EXOC3L2, CAPN7,
WFDC2, PAF1, UNC119, GUCY2D, SMYD4, CLU, ADGRL2, FLVCR2, FLG, CILP, HPN, MEIS1, CNPY2, GPN3, KIF9, SLC41A3, SLPI, CLBA1, CLGN, APOE, SCAND1, ZCCHC17, IKZF4, TTTY11, USP51,
ZNF302, FILIP1, TBXT, TSACC, PDZD11, CETN2, PSMD3, MED29, TEX56P, DYDC2, RIMS4, ULBP2, NECTIN2, KCNK15, CEACAM3, HPF1, LINC01551, MVB12A, IL1R1, PLRG1, GALR2, HOXB2, FOXL2, CASQ1, TCF24,
SH3GL3, SAMD4B, KIAA0753, LOC100289361, AAR2, GPR171, ASB3, NDNF, ETV4, CA6, GZMK, ZNF581, APEX2, REEP2, POP4, TGM7, LRRN2, DNAAF11, LCN10, MAPK1IP1L, NEXMIF, RIPPLY1, EMID1, CSPG5, BHLHE41,
LRP3, UCK1, ZFP3, PDCD5, ROMO1, CALCRL, CDH6, ZNF599, ZNF507, RBSN, ZNF30, LOC100652824, TAF9, LCN12, FBXL21P, SLC25A29, C1QTNF3, SCGB2A1, PRSS58, MCF2, THRSP, ZNF691, KCNJ12, LOC284788, ZNF579,
MED1, CRTC1, CYP1A2, TEKT2, IPO9, ORMDL3, SLC27A4, LOC642852, C10orf62, NUDT10, RGS7BP, ATRX, PCK1, MOG, SLC16A10, CASTOR3P, ZSWIM1, MAK, KLHL14, SLC34A3, COX6B1, KLHL1, SORCS3, ECEL1, ZNF607,
GRB7, GIPC3, FYB2, RAB4A, MYH7, BEX5, LOC728485, CNFN, GINM1, MPP2, BBOX1, CP, RFX4, FOXP4, RFC4, FLOT2, FAM131A, PLD3, POMT1, LMTK1, FAM227B, ABCG4, LOC440704, ZFHX2, SACS-AS1,
SORT1, IL17RD, RARS2, SBSPON, C19orf47, LINC00330, SHISA8, RAB6B, LOC284865, PRXL2A, LGI2, ADAMTS8, ATP2A2, MRPS22, NSDHL, EDA, R3HCC1, CALHM1, DAZL, GASK1B, USF2, REEP4, FGF17, DNAJB11, PYGM,
WNK3, PRMT7, KLHL10, LMAN1L, TAAR8, PHF10, PCDHGC4, PCDHB11, ULBP3, DMRTB1, CERS1, PPP1R1A, PDIA6, NPY5R, SOX17, ZNF580, ALKAL2, BRD3OS, PHC3, PDK2, TBP, IRS4, STATH, STARD3, TP53I13,
PKDREJ, FITM1, ALG6, PLEKHH2, EPHA8, BMP7, CELSR2, TMOD1, IDH3G, LINC00317, RSKR, VPS37D, PRSS21, KCNA6, KRTDAP, TMEM59L, EGFL6, NFIB, PDRG1, DDAH2, PHF12, KDM4D, TMEM147, NPY2R, TMEM100,
RAPGEF3, DUSP15, MAGEL2, C1QTNF4, SIVA1, WNT2, HOXB-AS3, CACNB1, CKMT2, MELTF-AS1, THEMIS2, HUNK, USP25, OPRK1, FOLH1, PARS2, ZNF780A, APOA1, TBX22, NUDT14, STMN4, PSRC1, TSPAN6, CFAP36, SLC25A48,
VGLL2, PRR19, LRRN1, SPIN4, LMAN2L, FOXO3, UGT3A1, TRIM17, NRAD1, AIPL1, NALF2, G6PC2, SNF8, RAI1, TBX4, ASTE1, RERGL, SYT9, OFD1, LINGO1, MLF1, PROSER3, PCDH11X, KCNK17, ZNF235,
LOC253573, FHIP1A, DYNC2I2, GON4L, KLHDC8A, USP11, PIH1D2, DNAAF1, REC8, CRLF1, PUM1, GRB10, DMWD, LOC100507291, TBCB, ROR2, DEDD2, FKBP1B, FBL, ZNF503-AS2, DRD3, HAPLN4, COX7C, SLC30A10, CCDC24,
ZNF576, GSK3A, PLIN5, BCAP31, BCL6B, GANAB, MED24, TCEAL3, TMEM121, THAP8, RPL13AP17, PALLD, ALDH8A1, RAE1, IFT43

Low expression (278):
SNHG8, TOMM70, KPNA1, GTF2E1, DNAJA2, SLC25A32, PRKCSH, CIAPIN1, NAMPT, TRAPPC11, PSME3IP1, NSUN3, KLHL40, COG5, GSK3B, RMP64, CLDND1, UBB, ETAA1, MRPS16, ACBD5, AKAP11, CNEP1R1, ATG3, ARMC10,
UFM1, LONP2, MLLT10, QTRT2, GGNBP2, NADK, RAP2C, NIT2, CFAP97, ANXA7, GNB1, RNF111, ASB11, NAA50, LRRC58, PARG, PRKAA1, OGFOD1, TRIB3, STRN3, PEX13, YOD1, POGLUT1, GLOD4, SYNRG,
HECTD1, CPOX, VWA8, PCNP, USP15, PIGW, DTD2, COQ10B, SERPINF2, ECHDC1, OR2B2, SLC35A5, ABHD10, MUC17, DLD, H2AC4, C1orf174, FGFR1OP2, FTO, SIAH1, ASCC1, TBC1D23, INTS11, ARHGDIA, UBE2J2,
XPO4, NCOA4, GLUD1, FERMT3, RB1, CSNK2A2, DUSP14, MCU, GTF2F2, RCBTB1, PHKB, PRKRA, ITFG1, TASOR, PCNX3, NHLRC3, DCAF17, RCBTB2, LYPLAL1, DHX38, PHF13, HPS4, RSPRY1, HSPBAP1, UBE2D1,
ACOD1, THUMPD3, AATF, PKD2L2, SCRN3, TIMMDC1, CCT6B, ATP6V1A, PTP4A1, XAGE3, LOC100129620, KEAP1, DCAF4, NADSYN1, FNDC3A, ANAPC16, AFG2A, TFG, LMBR1L, ECD, VPS53, CEP120, PNPLA8, SNORA72, TICAM1,
RBM4, LRRC47, TAOK3, ZFAND5, AZIN1, SUZ12, CPTP, WBP4, SLC26A3, SERTAD2, COQ9, ELF1, CYTH1, NPBWR2, SDF4, BRINP3, ZNF598, ICMT, NCLN, BCAP29, MYCBP2, HSPA9, GLS, ENO1, ABI1,
DNAJC14, XIAP, ACTR2, AMN1, GCSAML, ZMYM5, SLC22A1, NPVF, AEN, CMSS1, COG6, PARK7, MTMR12, OBI1, FABP7, PUS7, HEATR3, NDUFB4, TIMM23, MICU1, TMEM86B, ATF1, KLHL21, TMEM109, TATDN2,
POLR1D, DNAJB2, MAP1LC3B, SBNO2, CUL4B, DPP3, NFE2L2, PEX12, LARS1, SLF2, CDIN1, VN1R5, DYNC2I1, RMDN2, ADSS2, CBLL1, RER1, RABL3, CYP2C19, PARP12, FEM1C, ARL2BP, NME3, SHOC2, RRN3,
INTS4P1, LRRFIP2, TMEM101, TMCO1, CCDC17, PICALM, MICAL2, MTMR6, TBK1, ZBTB11, ZNF460, RAD51D, RRM2B, DLEU1, NAPEPLD, GCG, TANK, GANC, UFSP2, MZT1, FBXO22, HDIP1, IRF2, RTN4, CEP104,
DNAJB12, STX12, ADAM10, DNAJB6, PARP14, SNX6, LINC01963, FOXD2, ZFP91, LOC339352, FOXK1, IQCB1, MBD1, DNAJC17, BRCA2, SERPINB7, SULT1B1, KPNA3, UCHL3, PCBD2, B4GALT4, NADK2, CYBC1, FNIP1, WFIKKN2,
VPS35, UTY, MIDEAS, FAM186B, GOLGA4, GTPBP8, STAM2, RBM12B, SIGLEC10, MOB3A, XCR1, LIPA, TRNT1, CANT1, LOC100505635, MASTL, RNF213, EPM2AIP1, PARP16, USF3, RIOX2, SLC7A5, SLC38A10, ADAM8, LOC100652999,
GOLPH3, ACTR3, SNUPN

Set: MFE280
